PRPF4
Homo sapiens, miEAA, miRTarBase mature

microRNAs (71):
- hsa-miR-302e
- hsa-miR-6764-5p
- hsa-miR-6728-5p
- hsa-miR-1303
- hsa-miR-6791-3p
- hsa-miR-1247-3p
- hsa-miR-520b-3p
- hsa-miR-619-5p
- hsa-miR-6758-5p
- hsa-miR-4720-3p
- hsa-miR-4638-5p
- hsa-miR-6513-5p
- hsa-miR-17-5p
- hsa-miR-655-5p
- hsa-miR-7151-3p
- hsa-miR-302b-3p
- hsa-miR-3147
- hsa-miR-6890-3p
- hsa-miR-6086
- hsa-miR-6778-3p
- hsa-miR-450b-3p
- hsa-miR-519b-3p
- hsa-miR-6887-3p
- hsa-miR-4295
- hsa-miR-4726-3p
- hsa-miR-4284
- hsa-miR-6807-5p
- hsa-miR-6829-3p
- hsa-miR-6840-3p
- hsa-miR-302c-3p
- hsa-miR-106b-5p
- hsa-miR-519c-3p
- hsa-miR-302a-3p
- hsa-miR-372-3p
- hsa-miR-4438
- hsa-miR-3666
- hsa-miR-130a-3p
- hsa-miR-498-5p
- hsa-miR-1304-3p
- hsa-miR-520e-3p
- hsa-miR-301a-3p
- hsa-miR-519a-3p
- hsa-miR-769-3p
- hsa-miR-6836-3p
- hsa-miR-4772-3p
- hsa-miR-454-3p
- hsa-miR-377-5p
- hsa-miR-6856-5p
- hsa-miR-520c-3p
- hsa-miR-6741-3p
- hsa-miR-93-5p
- hsa-miR-519d-3p
- hsa-miR-4425
- hsa-miR-301b-3p
- hsa-miR-520d-3p
- hsa-miR-6504-3p
- hsa-miR-5089-5p
- hsa-miR-1307-3p
- hsa-miR-6736-3p
- hsa-miR-302d-3p
- hsa-miR-130b-3p
- hsa-miR-4279
- hsa-miR-1915-3p
- hsa-miR-6792-5p
- hsa-miR-4503
- hsa-miR-520a-3p
- hsa-miR-20b-5p
- hsa-miR-373-3p
- hsa-miR-5001-3p
- hsa-miR-4252
- hsa-miR-20a-5p
